transposable element transposition: normal
Saccharomyces cerevisiae S288C, Saccharomyces Genome Database phenotype annotations

Integration of a transposable element  into new positions in the genome.

Genes whose perturbation gives this phenotype (1):
- RTT101 (cullin RTT101): null, classical genetics PMID:17923678
